peripheral nervous system neoplasm
Homo sapiens, Rat Genome Database disease ontology annotations

A nervous system cancer that is located in the peripheral nervous system.

Identifier: DOID:1192
Synonyms: neoplasm of peripheral nerve; peripheral nerve neoplasm; peripheral nerve neoplasms; Peripheral Nerve Neoplasms, Benign; Peripheral Nerve Neoplasms, Malignant; Peripheral Nerve Neoplastic Infiltration
Parent terms: is a nervous system cancer; is a peripheral nervous system disease; is a Nervous System Neoplasms
Child terms with annotated genes: autonomic nervous system neoplasm (98); cranial nerve malignant neoplasm (4); peripheral nerve sheath neoplasm (35); Nerve Sheath Neoplasms (57)
Evidence codes: IAGP association of genotype and phenotype

Genes annotated directly (1):
- PTEN (phosphatase and tensin homolog): IAGP PMID:19246520

Further genes annotated to more specific terms (147):
- ABCB1 (ATP binding cassette subfamily B member 1)
- AKT3 (AKT serine/threonine kinase 3)
- ALK (ALK receptor tyrosine kinase)
- ALOX5AP (arachidonate 5-lipoxygenase activating protein)
- ALX4 (ALX homeobox 4)
- ARID1A (AT-rich interaction domain 1A)
- ARID1B (AT-rich interaction domain 1B)
- ARTN (artemin)
- ATAD5 (ATPase family AAA domain containing 5)
- ATRX (ATRX chromatin remodeler)
- AURKA (aurora kinase A)
- AXL (AXL receptor tyrosine kinase)
- BARD1 (BRCA1 associated RING domain 1)
- BCHE (butyrylcholinesterase)
- BDNF (brain derived neurotrophic factor)
- BGLAP (bone gamma-carboxyglutamate protein)
- BIRC2 (baculoviral IAP repeat containing 2)
- BIRC3 (baculoviral IAP repeat containing 3)
- BRAF (B-Raf proto-oncogene, serine/threonine kinase)
- BRIP1 (BRCA1 interacting DNA helicase 1)
- BRPF1 (bromodomain and PHD finger containing 1)
- CAV1 (caveolin 1)
- CBL (Cbl proto-oncogene)
- CD44 (CD44 molecule (IN blood group))
- CD55 (CD55 molecule (Cromer blood group))
- CDKN1A (cyclin dependent kinase inhibitor 1A)
- CDKN2A (cyclin dependent kinase inhibitor 2A)
- CHAF1A (chromatin assembly factor 1 subunit A)
- CHD5 (chromodomain helicase DNA binding protein 5)
- CHD6 (chromodomain helicase DNA binding protein 6)
- CHEK2 (checkpoint kinase 2)
- CREBBP (CREB binding lysine acetyltransferase)
- CTNNB1 (catenin beta 1)
- CX3CR1 (C-X3-C motif chemokine receptor 1)
- CYP2E1 (cytochrome P450 family 2 subfamily E member 1)
- DBH (dopamine beta-hydroxylase)
- DCAF8 (DDB1 and CUL4 associated factor 8)
- DDX3X (DEAD-box helicase 3 X-linked)
- DICER1 (dicer 1, ribonuclease III)
- DIS3 (DIS3 exosome endoribonuclease and 3'-5' exoribonuclease)
- DOCK8 (dedicator of cytokinesis 8)
- EED (embryonic ectoderm development)
- ERCC2 (ERCC excision repair 2, TFIIH core complex helicase subunit)
- ESR1 (estrogen receptor 1)
- EXT1 (exostosin glycosyltransferase 1)
- FGFR1 (fibroblast growth factor receptor 1)
- FGFR3 (fibroblast growth factor receptor 3)
- FOXR2 (forkhead box R2)
- GABBR1 (gamma-aminobutyric acid type B receptor subunit 1)
- GATA3 (GATA binding protein 3)
- GDNF (glial cell derived neurotrophic factor)
- GNAS (GNAS complex locus)
- H3C3 (H3 clustered histone 3)
- HACE1 (HECT domain and ankyrin repeat containing E3 ubiquitin protein ligase 1)
- HAND2 (heart and neural crest derivatives expressed 2)
- HGF (hepatocyte growth factor)
- HIF1A (hypoxia inducible factor 1 subunit alpha)
- HRAS (HRas proto-oncogene, GTPase)
- IFNB1 (interferon beta 1)
- IGF1 (insulin like growth factor 1)
- IGF1R (insulin like growth factor 1 receptor)
- IGF2BP1 (insulin like growth factor 2 mRNA binding protein 1)
- IGFBP3 (insulin like growth factor binding protein 3)
- IL18 (interleukin 18)
- IL1B (interleukin 1 beta)
- ISL1 (ISL LIM homeobox 1)
- KDM4B (lysine demethylase 4B)
- KDM6B (lysine demethylase 6B)
- KDR (kinase insert domain receptor)
- KIF1B (kinesin family member 1B)
- KIT (KIT proto-oncogene, receptor tyrosine kinase)
- KRAS (KRas proto-oncogene, GTPase)
- LIN28B (lin-28 RNA binding posttranscriptional regulator B)
- LMO1 (LIM domain only 1)
- LOC111811965
- LRSAM1 (leucine rich repeat and sterile alpha motif containing 1)
- LZTR1 (leucine zipper like post translational regulator 1)
- MAP2K2 (mitogen-activated protein kinase kinase 2)
- MAP2K4 (mitogen-activated protein kinase kinase 4)
- MAP2K7 (mitogen-activated protein kinase kinase 7)
- MAX (MYC associated transcriptional regulator X)
- MEN1 (menin 1)
- MET (MET proto-oncogene, receptor tyrosine kinase)
- MIPEP (mitochondrial intermediate peptidase)
- MMP9 (matrix metallopeptidase 9)
- MT-CO2 (mitochondrially encoded cytochrome c oxidase II)
- MTFP1 (mitochondrial fission process 1)
- MXI1 (MAX interactor 1, dimerization protein)
- MYB (MYB proto-oncogene, transcription factor)
- MYC (MYC proto-oncogene, bHLH transcription factor)
- MYCN (MYCN proto-oncogene, bHLH transcription factor)
- NF1 (neurofibromin 1)
- NF2 (NF2, moesin-ezrin-radixin like (MERLIN) tumor suppressor)
- NKAIN2 (sodium/potassium transporting ATPase interacting 2)
- NME1 (NME/NM23 nucleoside diphosphate kinase 1)
- NNAT (neuronatin)
- NODAL (nodal growth differentiation factor)
- NOTCH1 (notch receptor 1)
- NRAS (NRAS proto-oncogene, GTPase)
- NSD1 (nuclear receptor binding SET domain protein 1)
- NT5E (5'-nucleotidase ecto)
- NTRK1 (neurotrophic receptor tyrosine kinase 1)
- NTRK2 (neurotrophic receptor tyrosine kinase 2)
- PAK4 (p21 (RAC1) activated kinase 4)
- PECAM1 (platelet and endothelial cell adhesion molecule 1)
- PHF6 (PHD finger protein 6)
- PHOX2B (paired like homeobox 2B)
- PIK3CA (phosphatidylinositol-4,5-bisphosphate 3-kinase catalytic subunit alpha)
- PIK3R1 (phosphoinositide-3-kinase regulatory subunit 1)
- PINK1 (PTEN induced kinase 1)
- POT1 (protection of telomeres 1)
- PRAME (PRAME nuclear receptor transcriptional regulator)
- PSMD14 (proteasome 26S subunit, non-ATPase 14)
- PTCH1 (patched 1)
- PTPN11 (protein tyrosine phosphatase non-receptor type 11)
- PTPN14 (protein tyrosine phosphatase non-receptor type 14)
- RASSF1 (Ras association domain family member 1)
- RASSF5 (Ras association domain family member 5)
- RBM15 (RNA binding motif protein 15)
- RELA (RELA proto-oncogene, NF-kB subunit)
- RNF135 (ring finger protein 135)
- RORA (RAR related orphan receptor A)
- SCNN1A (sodium channel epithelial 1 subunit alpha)
- SEMA3B (semaphorin 3B)
- SERPINE1 (serpin family E member 1)
- SIX1 (SIX homeobox 1)
- SLC19A3 (solute carrier family 19 member 3)
- SMARCA4 (SWI/SNF related BAF chromatin remodeling complex subunit ATPase 4)
- SMARCB1 (SWI/SNF related BAF chromatin remodeling complex subunit B1)
- SMARCE1 (SWI/SNF related BAF chromatin remodeling complex subunit E1)
- SNCA (synuclein alpha)
- SNRPE (small nuclear ribonucleoprotein polypeptide E)
- SPRED1 (sprouty related EVH1 domain containing 1)
- SUZ12 (SUZ12 polycomb repressive complex 2 subunit)
- TBX2 (T-box transcription factor 2)
- TERT (telomerase reverse transcriptase)
- TH (tyrosine hydroxylase)
- TLK2 (tousled like kinase 2)
- TNF (tumor necrosis factor)
- TNFSF10 (TNF superfamily member 10)
- TP53 (tumor protein p53)
- TSC1 (TSC complex subunit 1)
- TSC2 (TSC complex subunit 2)
- VEGFA (vascular endothelial growth factor A)
- WT1 (WT1 transcription factor)
- YAP1 (Yes1 associated transcriptional regulator)
- ZFX (zinc finger protein X-linked)
